# rosacea

Organism: Xenopus laevis
Source: Alliance of Genome Resources disease annotations
Evidence codes: IEA electronic annotation

A cutaneous disorder primarily of convexities of the central part of the FACE, such as FOREHEAD; CHEEK; NOSE; and CHIN. It is characterized by FLUSHING; ERYTHEMA; EDEMA; RHINOPHYMA; papules; and ocular symptoms. It may occur at any age but typically after age 30. There are various subtypes of rosacea: erythematotelangiectatic, papulopustular, phymatous, and ocular (National Rosacea Society's Expert Committee on the Classification and Staging of Rosacea, J Am Acad Dermatol 2002; 46:584-7).

Associated genes (5):
- trpv3.L (transient receptor potential cation channel, subfamily V, member 3 L homeolog): marker via orthology, IEA based on TRPV3 (Hsa)
- trpv3.S (transient receptor potential cation channel, subfamily V, member 3 S homeolog): marker via orthology, IEA based on TRPV3 (Hsa)
- mmp9.2.L (matrix metallopeptidase 9 gene 2 L homeolog): marker via orthology, IEA based on MMP9 (Hsa)
- mmp9.2.S (matrix metallopeptidase 9 gene 2 S homeolog): marker via orthology, IEA based on MMP9 (Hsa)
- mmp9.S (matrix metallopeptidase 9 gene 1 S homeolog): marker via orthology, IEA based on MMP9 (Hsa)

Identifier: DOID:8881
Synonyms: acne erythematosa; Acne Rosacea; acne roscea; Erythematotelangiectatic Rosacea; Granulomatous Rosacea; Ocular Rosacea
Parent terms: is a skin disease
